GO term: cysteine-type peptidase activity
Species: Danio rerio
Database: Gene Ontology annotations
Description: Catalysis of the hydrolysis of peptide bonds in a polypeptide chain by a mechanism in which the sulfhydryl group of a cysteine residue at the active center acts as a nucleophile.
Identifier: GO:0008234
Parent terms: is a peptidase activity
Child terms with annotated genes: cysteine-type endopeptidase activity (58); cysteine-type deubiquitinase activity (76); pyroglutamyl-peptidase activity (3); deSUMOylase activity (4); cysteine-type exopeptidase activity (4); deUFMylase activity (2)
Aspect: molecular function
Evidence codes: IEA electronic annotation

Genes annotated directly: enables, IEA (55):
- caspb (caspase b)
- capn2l (calpain 2, (m/II) large subunit, like)
- atg4b (autophagy related 4B, cysteine peptidase)
- casp6b.1 (caspase 6b.1, apoptosis-related cysteine peptidase)
- casp10 (caspase 10, apoptosis-related cysteine peptidase)
- ctsl.1 (cathepsin L.1)
- casp9 (caspase 9, apoptosis-related cysteine peptidase)
- ctso (cathepsin O)
- senp6b (SUMO specific peptidase 6b)
- capn1b (calpain 1, (mu/I) large subunit b)
- usp31 (ubiquitin specific peptidase 31)
- capn10 (calpain 10)
- capn15 (calpain 15)
- ctslb.4 (ctslb.4)
- senp3b (SUMO specific peptidase 3b)
- cflara (CASP8 and FADD like apoptosis regulator a)
- senp6a (SUMO specific peptidase 6a)
- ctsbb (cathepsin Bb)
- ctss2.2 (cathepsin S, ortholog 2, tandem duplicate 2)
- si:dkey-3n22.9 (si:dkey-3n22.9)
- si:ch211-202f3.3 (si:ch211-202f3.3)
- casp7 (caspase 7, apoptosis-related cysteine peptidase)
- senp1 (SUMO specific peptidase 1)
- atg4db (autophagy related 4D, cysteine peptidase b)
- casp20 (caspase 20, apoptosis-related cysteine peptidase)
- capn1a (calpain 1, (mu/I) large subunit a)
- si:dkeyp-50d11.2 (si:dkeyp-50d11.2)
- casp17 (caspase 17, apoptosis-related cysteine peptidase)
- atg4da (autophagy related 4D, cysteine peptidase a)
- si:dkey-239j18.2 (si:dkey-239j18.2)
- si:ch211-202f3.4 (si:ch211-202f3.4)
- caspa (caspase a)
- senp2 (SUMO specific peptidase 2)
- ctsla (cathepsin La)
- ctss1 (cathepsin S, ortholog 1)
- ctslb (cathepsin Lb)
- caspbl (caspase b, like)
- casp22 (caspase 22, apoptosis-related cysteine peptidase)
- si:dkey-100n23.3 (si:dkey-100n23.3)
- si:dkey-269i1.4 (si:dkey-269i1.4)
- capn5b (calpain 5b)
- capn3a (calpain 3a, (p94))
- cts12 (cathepsin 12)
- casp3b (caspase 3, apoptosis-related cysteine peptidase b)
- capn8 (calpain 8)
- wu:fc27b11 (wu:fc27b11)
- senp8 (SUMO peptidase family member, NEDD8 specific)
- si:dkey-239j18.3 (si:dkey-239j18.3)
- senp5 (SUMO specific peptidase 5)
- si:dkey-19b23.12 (si:dkey-19b23.12)
- zgc:110239 (zgc:110239)
- casp6b.2 (caspase 6b.2, apoptosis-related cysteine peptidase)
- capn12 (calpain 12)
- senp3a (SUMO specific peptidase 3a)
- senp7b (SUMO specific peptidase 7b)

Further genes annotated to more specific terms (88):
- usp28 (ubiquitin specific peptidase 28)
- usp12b (ubiquitin specific peptidase 12b)
- usp4 (ubiquitin specific peptidase 4)
- mindy3 (MINDY lysine 48 deubiquitinase 3)
- usp48 (ubiquitin specific peptidase 48)
- usp18 (ubiquitin specific peptidase 18)
- desi2 (desumoylating isopeptidase 2)
- otud7b (OTU deubiquitinase 7B)
- usp30 (ubiquitin specific peptidase 30)
- usp8 (ubiquitin specific peptidase 8)
- trhde.2 (thyrotropin releasing hormone degrading enzyme, tandem duplicate 2)
- otud1 (OTU deubiquitinase 1)
- usp44 (ubiquitin specific peptidase 44)
- usp12a (ubiquitin specific peptidase 12a)
- usp43a (ubiquitin specific peptidase 43a)
- malt1 (MALT paracaspase 1)
- bap1 (BRCA1 associated deubiquitinase 1)
- otud7a (OTU deubiquitinase 7A)
- usp53a (ubiquitin specific peptidase 53a)
- uspl1 (ubiquitin specific peptidase like 1)
- zranb1b (zinc finger, RAN-binding domain containing 1b)
- usp19 (ubiquitin specific peptidase 19)
- usp2a (ubiquitin specific peptidase 2a)
- espl1 (extra spindle pole bodies like 1, separase)
- brcc3 (BRCA1/BRCA2-containing complex, subunit 3)
- cyldl (cylindromatosis (turban tumor syndrome), like)
- otub1b (OTU deubiquitinase, ubiquitin aldehyde binding 1b)
- usp7 (ubiquitin specific peptidase 7 (herpes virus-associated))
- usp3 (ubiquitin specific peptidase 3)
- usp37 (ubiquitin specific peptidase 37)
- usp25 (ubiquitin specific peptidase 25)
- usp54b (ubiquitin specific peptidase 54b)
- usp45 (ubiquitin specific peptidase 45)
- otud5b (OTU deubiquitinase 5b)
- usp54a (ubiquitin specific peptidase 54a)
- alg13 (ALG13 UDP-N-acetylglucosaminyltransferase subunit)
- otud6b (OTU deubiquitinase 6B)
- usp32 (ubiquitin specific peptidase 32)
- usp38 (ubiquitin specific peptidase 38)
- usp33 (ubiquitin specific peptidase 33)
- usp47 (ubiquitin specific peptidase 47)
- usp43b (ubiquitin specific peptidase 43b)
- usp40 (ubiquitin specific peptidase 40)
- usp13 (ubiquitin specific peptidase 13)
- cyld (CYLD lysine 63 deubiquitinase)
- usp9 (ubiquitin specific peptidase 9)
- mindy4b (MINDY family member 4B)
- usp2b (ubiquitin specific peptidase 2b)
- tnfaip3 (tumor necrosis factor, alpha-induced protein 3)
- usp11 (ubiquitin specific peptidase 11)
- usp15 (ubiquitin specific peptidase 15)
- mindy4 (MINDY lysine 48 deubiquitinase 4)
- cyld2 (cylindromatosis (turban tumor syndrome) 2)
- usp16 (ubiquitin specific peptidase 16)
- malt3 (MALT paracaspase 3)
- lmo7b (LIM domain 7b)
- mindy2 (MINDY lysine 48 deubiquitinase 2)
- yod1 (YOD1 deubiquitinase)
- josd2 (Josephin domain containing 2)
- usp53b (ubiquitin specific peptidase 53b)
- trhde.1 (thyrotropin releasing hormone degrading enzyme, tandem duplicate 1)
- usp49 (ubiquitin specific peptidase 49)
- mindy1 (MINDY lysine 48 deubiquitinase 1)
- ufsp2 (ufm1-specific peptidase 2)
- usp10 (ubiquitin specific peptidase 10)
- scrn3 (secernin 3)
- capn3b (calpain 3b)
- usp24 (ubiquitin specific peptidase 24)
- otulinb (OTU deubiquitinase with linear linkage specificity b)
- atxn3 (ataxin 3)
- adgb (androglobin)
- snx7 (sorting nexin 7)
- usp21 (ubiquitin specific peptidase 21)
- usp36 (ubiquitin specific peptidase 36)
- zup1 (zinc finger containing ubiquitin peptidase 1)
- usp20 (ubiquitin specific peptidase 20)
- pgpep1l (pyroglutamyl-peptidase I like)
- cyld3 (cylindromatosis (turban tumor syndrome) 3)
- otud4 (OTU deubiquitinase 4)
- usp22 (ubiquitin specific peptidase 22)
- vcpip1 (valosin containing protein (p97)/p47 complex interacting protein 1)
- usp5 (ubiquitin specific peptidase 5 (isopeptidase T))
- usp42 (ubiquitin specific peptidase 42)
- usp34 (ubiquitin specific peptidase 34)
- usp46 (ubiquitin specific peptidase 46)
- scrn2 (secernin 2)
- zranb1a (zinc finger, RAN-binding domain containing 1a)
- otud5a (OTU deubiquitinase 5a)
